GO term: postsynaptic neurotransmitter receptor cycle
Species: Rattus norvegicus
Database: Gene Ontology annotations
Description: The process during which neurotransmitter receptors in the postsynaptic specialization membrane are recycled via the endosome. This cycle includes release from anchoring (trapping), diffusion in the synaptic membrane to the postsynaptic endocytic region, endocytosis, transport to the endosome, recycling in the endosome, transport back the synaptic membrane and subsequent trapping in the postsynaptic specialization membrane.
Identifier: GO:0099630
Parent terms: is a establishment of localization in cell; is a neurotransmitter receptor cycle
Aspect: biological process
Evidence codes: IBA biological aspect of ancestor; IMP mutant phenotype; ISO sequence orthology

Genes annotated directly (4):
- Akap5 (A-kinase anchoring protein 5): involved in, ISO
- Nsg2 (neuronal vesicle trafficking associated 2): involved in, IBA
- Nsg1 (neuronal vesicle trafficking associated 1): involved in, IMP PMID:15911354; IBA
- Caly (calcyon neuron-specific vesicular protein): involved in, IBA
